Gene set: Abnormal Effector T Cell Morphology MP:0002435
Species: Mus musculus
Database: Enrichr library MGI Mammalian Phenotype Level 4 2024
Set type: genes associated with a phenotype
Resource: http://www.informatics.jax.org/

Genes (9):
Coro1a, Lat, Lcp2, Mbd2, Pla2g2d, Prkch, Prkcq, Rag2, Tnip1
